Set: RAD21 SK-N-SH hg19 (part 2 of 2)
Species: Homo sapiens
Database: Enrichr library ENCODE TF ChIP-seq 2015
Set type: target genes near binding peaks of a transcription factor in ChIP experiments
Resource: http://genome.ucsc.edu/ENCODE/downloads.html

Genes, continued:
MAFB, MAGEF1, MAGEL2, MALL, MALT1, MAML2, MAN1A1, MAN2A1, MAN2C1, MANBAL, MAP1B, MAP1LC3B, MAP2, MAP3K20, MAP3K4, MAP3K5, MAP4, MAP4K5, MAP6D1, MAP7, MAPK14, MAPK1IP1L, MAPK8IP1, MAPKAP1, MAPKBP1,
MAPT, MARCHF2, MARCHF3, MARCHF5, MARCHF8, MARCKS, MARK2, MAT2B, MATN2, MAZ, MB, MBD2, MBNL2, MBTPS2, MC3R, MC4R, MCF2L, MCF2L-AS1, MCIDAS, MCL1, MCM10, MCM3, MCOLN1, MCUB, MDC1,
MDM2, MDP1, MECOM, MED11, MED12L, MED13, MED13L, MED23, MED26, MED27, MED4, MEF2A, MEGF10, MEGF11, MEGF8, MELTF, MELTF-AS1, MERTK, MESP1, MEST, MESTIT1, MET, METAP1, METAP1D, METTL18,
METTL21A, METTL26, METTL2A, METTL2B, METTL5, METTL6, METTL9, MEX3B, MFHAS1, MGARP, MGAT4C, MGAT5B, MGC12916, MGLL, MICAL3, MICALL1, MIEN1, MIF4GD, MIGA1, MINDY2, MIR100HG, MIR1181, MIR1224, MIR1243, MIR1245A,
MIR1245B, MIR1247, MIR1252, MIR125B1, MIR126, MIR1260B, MIR129-1, MIR1306, MIR130A, MIR1322, MIR1323, MIR137, MIR138-1, MIR141, MIR145, MIR148B, MIR153-1, MIR1538, MIR155, MIR1915, MIR1915HG, MIR193A, MIR197, MIR199A2, MIR22,
MIR2277, MIR2861, MIR29A, MIR3130-2, MIR3131, MIR3154, MIR3158-2, MIR3185, MIR3188, MIR3613, MIR3615, MIR3618, MIR3654, MIR3663, MIR3678, MIR3684, MIR375, MIR3925, MIR3935, MIR3939, MIR3940, MIR3960, MIR4253, MIR4289, MIR4323,
MIR4440, MIR4488, MIR449C, MIR4536-1, MIR4651, MIR4652, MIR4672, MIR4683, MIR4687, MIR4695, MIR4709, MIR4712, MIR4724, MIR4729, MIR4739, MIR4761, MIR4794, MIR564, MIR567, MIR589, MIR601, MIR614, MIR615, MIR630, MIR638,
MIR708, MIR759, MISO1, MKLN1, MLF2, MLL4, MLLT10, MLLT11, MLLT3, MMAA, MMP10, MMP14, MMP16, MNAT1, MND1, MOB3B, MORC4, MORF4L2, MORN3, MOV10, MPC1, MPP4, MPV17L2, MPZL1, MRAS,
MREG, MRGPRF, MRGPRG-AS1, MRGPRX4, MRM1, MROH5, MRPL17, MRPL21, MRPL23, MRPL24, MRPL3, MRPL38, MRPL39, MRPL41, MRPL44, MRPL58, MRPS10, MRPS12, MRPS31, MRPS33, MRPS6, MS4A15, MS4A6E, MSI2, MT2A,
MTDH, MTERF1, MTF1, MTF2, MTFP1, MTHFD1L, MTIF2, MTMR4, MTMR6, MTRES1, MUC1, MUCL1, MUS81, MVP, MXI1, MYC, MYCL, MYCN, MYCNOS, MYH10, MYH7B, MYL12A, MYL3, MYLIP, MYLK4,
MYO10, MYO18A, MYO1B, MYO1D, MYO1F, MYO1H, MYO5A, MYO7A, MYOF, MYOM3, MZT2B, N4BP2, NAA20, NAA50, NAAA, NABP2, NADK2, NAE1, NALF1, NALF2, NANP, NAP1L1, NAPA, NAPEPLD, NBEAL2,
NBN, NBPF10, NCALD, NCAM1, NCAM2, NCBP2, NCEH1, NCKIPSD, NCOA3, NCOA4, NCOA5, NCOA7, NDFIP1, NDRG1, NDST3, NDUFA12, NDUFA6, NDUFA7, NDUFAB1, NDUFAF4, NDUFAF6, NDUFB3, NDUFB6, NDUFB7, NDUFS3,
NDUFV1, NECAB2, NECAP2, NECTIN1, NECTIN2, NEDD4, NEDD4L, NEGR1, NEK1, NEK5, NEK7, NEMF, NES, NETO2, NEU1, NEURL2, NEURL3, NF1, NFATC2, NFATC4, NFE2, NFKB2, NFKBIA, NFKBIE, NFKBIL1,
NFS1, NGFR, NHEJ1, NHERF1, NHLRC1, NHS, NIFK, NIPAL3, NIPSNAP2, NKAIN2, NKD1, NLE1, NLN, NLRX1, NME1, NME1-NME2, NME6, NME9, NMNAT1, NMT2, NMU, NMUR1, NOB1, NOC3L, NOD1,
NOG, NOL9, NOM1, NOP10, NOTUM, NOXA1, NPAT, NPC1, NPDC1, NPFF, NPHS1, NPPC, NPR1, NPTX2, NPY1R, NPY2R, NQO2, NR2C1, NR2F1-AS1, NR4A1, NR6A1, NRF1, NRG1, NRIP2, NRN1L,
NRP1, NRP2, NRTN, NRXN2, NSG1, NSG2, NSL1, NSMCE3, NSMCE4A, NSUN5, NT5C1A, NT5DC3, NTNG1, NTRK2, NUCB1, NUDT17, NUDT4, NUDT8, NUS1, NUSAP1, NYAP1, OBSL1, OCIAD2, OCRL, ODAD1,
OGFRL1, OIP5, OLFML2B, OLFML3, OMA1, OPN5, OPRM1, OPTN, OR11G2, OR2A14, OR2L13, OSBPL6, OSBPL8, OTOP2, OTUD7B, OVCA2, OXR1, OXTR, P2RX4, P4HA1, P4HTM, PAFAH2, PAGR1, PAIP2, PAK1,
PAK6, PALM3, PANK2, PAPPA, PAR1, PARL, PARM1, PARP1, PARP3, PBLD, PCBD2, PCDH1, PCDH12, PCDH15, PCDH8, PCDHA1, PCDHA10, PCDHA12, PCDHA13, PCDHA4, PCDHA8, PCDHAC1, PCDHB10, PCDHB11, PCDHB12,
PCDHB13, PCDHB14, PCDHB15, PCDHB16, PCDHB18P, PCDHB2, PCDHB3, PCDHB4, PCDHB6, PCDHB7, PCDHB8, PCDHB9, PCDHGA1, PCDHGA10, PCDHGA11, PCDHGA2, PCDHGA4, PCDHGA6, PCDHGA7, PCDHGA9, PCDHGB1, PCDHGB2, PCDHGB7, PCDHGC3, PCGEM1,
PCNA, PCNX1, PCP4, PDE4A, PDE5A, PDE8A, PDE9A, PDGFD, PDGFRA, PDGFRB, PDGFRL, PDK2, PDLIM5, PDRG1, PDS5A, PDS5B, PDSS2, PDZD9, PEAR1, PEG10, PELI1, PELO, PENK, PEPD, PEX3,
PEX5, PEX5L, PGAP4, PGBD1, PGBD2, PGCKA1, PHACTR4, PHAX, PHKG1, PHLDA1, PHLDA2, PHLPP1, PHOSPHO2, PHOSPHO2-KLHL23, PHTF2, PIAS2, PIEZO1, PIGC, PIGF, PIGK, PIGL, PIGM, PIGV, PIGZ, PIK3CA,
PIK3IP1, PIM1, PINK1, PINX1, PIP4K2A, PIP5K1C, PIPOX, PIR, PITPNC1, PITPNM1, PKIG, PKN2, PKN3, PKNOX2, PLAAT3, PLAGL2, PLAT, PLAUR, PLBD2, PLCB1, PLCD3, PLCD4, PLCL1, PLCL2, PLD5,
PLEC, PLEKHA6, PLEKHA8P1, PLEKHF2, PLEKHG2, PLEKHJ1, PLK2, PLK3, PLPP3, PLPP6, PLS1, PLXNA2, PLXNA4, PLXNB3, PMAIP1, PMEPA1, PMPCB, PMS2P3, PNPLA7, POC1B, POC1B-GALNT4, PODNL1, POFUT1, POFUT3, POLQ,
POLR1F, POLR2C, POLR2D, POLR2H, POLR2J, POLR2J4, POLR3A, POLR3B, POLR3E, POLR3H, POM121L2, POMK, POP7, POPDC1, POPDC1-AS1, POR, POU2AF3, POU2F1, POU2F2, POU6F1, PPA2, PPARD, PPFIBP1, PPFIBP2, PPIB,
PPIF, PPM1F, PPM1G, PPM1J, PPP1CB, PPP1R14A, PPP1R3B, PPP1R7, PPP1R8, PPP1R9A, PPP2CB, PPP2R5E, PPP3CC, PPP3R1, PPP4R2, PPP6C, PPP6R2, PPY2P, PRAME, PRCP, PRDM1, PRDM16, PRDM16-DT, PRDM8, PRDX5,
PRELID2, PREP, PRICKLE1, PRICKLE2, PRICKLE4, PRIM2, PRIMA1, PRKAB2, PRKAR2B, PRKCE, PRKCG, PRKCQ, PRKN, PRLR, PRMT1, PRMT2IP, PRND, PRNT, PROKR1, PRPF18, PRPF38B, PRPF4, PRPF40B, PRPF6, PRR5,
PRRC2C, PRSS12, PRSS35, PRSS48, PSD3, PSMB4, PSMC3IP, PSMC4, PSMD3, PSMD6, PSMD8, PSMD9, PSMG2, PTBP3, PTEN, PTGER1, PTGS2, PTH2R, PTK6, PTPN14, PTPN18, PTPRE, PTPRM, PTPRU, PUM1,
PUM2, PUS7, PUS7L, PVRIG, PXDC1, PXDNL, PXK, PXN, PXYLP1, PYGO2, PYROXD1, QPCTL, QRFP, R3HCC1, RAB11A, RAB13, RAB1A, RAB27A, RAB30, RAB31, RAB32, RAB39A, RAB3D, RAB3IP, RAB5IF,
RAB6A, RAB8A, RABGGTB, RAC3, RAD21L1, RAD51AP2, RAD51D, RAD52, RADIL, RAF1, RAI1, RAI14, RALA, RALGAPA1, RAMP1, RAP1A, RAP2C, RAPGEF3, RAPGEF6, RARA, RARB, RARS1, RASA3, RASD1, RASGEF1C,
RASGRF2, RASGRP1, RASL11B, RASSF5, RASSF8, RAVER2, RBIS, RBM18, RBM19, RBM24, RBM45, RBM47, RBM4B, RBMS3, RBPJ, RBPMS, RCAN2, RCOR2, RDX, REEP5, REPS1, RERE, RERG, RESF1, RET,
RETREG2, REV1, REX1BD, RFESD, RFFL, RFPL3, RGMA, RGMB, RGPD5, RGPD8, RGS10, RGS2, RGS20, RGS9, RHBDD2, RHOB, RHOBTB3, RHOC, RHOF, RHOQ, RHOT2, RIF1, RIGI, RILP, RIN1,
RINT1, RIPOR3, RMI1, RNASEH1-DT, RNASEH2B, RND2, RND3, RNF112, RNF141, RNF144A, RNF146, RNF150, RNF152, RNF2, RNF207, RNF215, RNF216, RNF216P1, RNF224, RNF24, RNF43, RNF7, RNU4ATAC, ROBO2, ROBO3,
ROMO1, ROR1, ROR2, RORA, RORB, RP1L1, RP9, RP9P, RPGR, RPIA, RPL10A, RPL11, RPL27A, RPL29, RPL36, RPL37A, RPL38, RPL39L, RPL5, RPLP0, RPP14, RPP25L, RPP30, RPP40, RPRM,
RPS10, RPS10-NUDT3, RPS15, RPS3A, RPS4X, RPS7, RPTOR, RRBP1, RRH, RRM2, RRP1, RRP9, RRS1, RSAD1, RSKR, RSL24D1, RSPH3, RSPO2, RTL10, RTN4, RTN4R, RTN4RL1, RTP3, RUBCN, RUFY3,
RUFY4, RUSC1-AS1, RUSC2, RWDD3, RYBP, RYR2, RYR3, S1PR3, SAA3P, SAAL1, SACK1D, SAE1, SAMD11, SARAF, SARS2, SAT1, SATL1, SAXO5, SBK2, SCAF11, SCAI, SCAMP1, SCAP, SCARA5, SCARNA20,
SCG2, SCGB1C1, SCGB2A1, SCMH1, SCN2A, SCN3A, SCN3B, SCN9A, SCNN1G, SCO2, SCRN2, SDC1, SDE2, SDF2L1, SDHAF1, SDHAP3, SDK1, SDK2, SEC14L1, SEC22B, SEC31B, SEC61A2, SEC62, SECISBP2, SECISBP2L,
SELENOM, SELL, SEMA3A, SEMA3C, SEMA3F, SEMA4B, SEMA5B, SEMA6A, SEMA6B, SENP3, SENP3-EIF4A1, SEPT5-GP1BB, SEPTIN11, SEPTIN12, SERP2, SERPINA7, SERPINE2, SERTAD2, SERTAD3, SETBP1, SETD2, SEZ6, SEZ6L, SF3A2, SF3A3,
SFMBT1, SFR1, SFRP4, SGCE, SGK1, SGPL1, SGTB, SH3BGRL2, SH3BGRL3, SH3BP4, SH3GL1, SH3GLB1, SH3GLB2, SH3KBP1, SH3PXD2A, SH3RF3, SHB, SHROOM1, SIK1, SIK2, SIL1, SILC1, SIRT1, SIRT4, SIRT5,
SIX1, SLC12A2, SLC12A5, SLC12A9, SLC14A1, SLC14A2, SLC16A14, SLC16A9, SLC17A5, SLC18B1, SLC20A1, SLC23A3, SLC25A1, SLC25A15, SLC25A16, SLC25A22, SLC25A37, SLC25A39, SLC25A48, SLC25A5, SLC25A5-AS1, SLC25A51, SLC26A2, SLC26A4, SLC26A5,
SLC26A6, SLC27A2, SLC27A4, SLC29A3, SLC2A4, SLC2A8, SLC30A1, SLC30A5, SLC32A1, SLC33A2, SLC35A3, SLC35D2, SLC35E4, SLC35F3, SLC35F6, SLC35G2, SLC36A1, SLC37A4, SLC38A2, SLC38A4, SLC38A6, SLC39A1, SLC39A11, SLC39A13, SLC39A14,
SLC39A8, SLC4A1, SLC52A3, SLC5A3, SLC60A2, SLC61A1, SLC6A15, SLC6A17, SLC6A4, SLC6A9, SLC7A11, SLC8A3, SLC9A4, SLC9A7, SLC9C1, SLCO3A1, SLCO4C1, SLIT3, SLITRK2, SLITRK6, SLTM, SMAD1, SMAD2, SMAGP, SMARCC2,
SMCO4, SMCP, SMG7, SMG7-AS1, SMG8, SMIM29, SMIM3, SMIM45, SMIM5, SMIM8, SMPD2, SMPD4, SMTNL2, SNAP25, SNAPC5, SNHG11, SNHG20, SNHG5, SNHG7, SNORA50C, SNORD104, SNORD111B, SNORD124, SNORD126, SNORD139,
SNORD1C, SNORD50A, SNORD50B, SNORD83A, SNPH, SNRPB, SNRPD1, SNRPD2, SNRPE, SNUPN, SNX10, SNX13, SNX17, SNX18, SNX19, SNX24, SNX3, SNX7, SNX9, SOAT1, SOCS1, SOCS2, SOCS3, SORCS2, SORL1,
SORT1, SOS1, SOX13, SOX15, SOX9, SP1, SPAG1, SPAG7, SPAG9, SPARC, SPART-AS1, SPATA20, SPATA2L, SPATA41, SPECC1, SPECC1L, SPEF1, SPEF2, SPG11, SPG7, SPICE1, SPNS1, SPO11, SPOCK1, SPRY1,
SPRY2, SPSB4, SPTB, SRCIN1, SRD5A3, SRGAP1, SRGAP3, SRP9, SRRM3, SRRM4, SRSF4, SRSF9, SRXN1, SSBP2, SSBP3, SSH2, SSPN, ST13P4, ST3GAL5, ST6GAL1, ST6GALNAC2, ST6GALNAC5, ST8SIA1, STAC, STAG1,
STAG2, STAM, STAM2, STARD10, STAT6, STEAP1, STEAP1B, STEAP2, STIM1, STIM2, STK10, STK17A, STK24, STK32A, STK32B, STK32C, STMN3, STMP1, STOX2, STPG1, STRADB, STUM, STX16, STX16-NPEPL1, STX18,
STX3, STX8, STXBP3, STYK1, SUDS3, SUFU, SUGCT, SULF2, SUMF2, SUOX, SUPT3H, SUSD2, SVIL, SVIP, SVOP, SYCE3, SYNE2, SYNM, SYNPO2, SYNRG, SYP, SYS1, SYS1-DBNDD2, SYT12, SYT17,
SYT4, TAB1, TACR1, TADA1, TAF11, TAF12, TAF1C, TAF6L, TAF7, TAFA2, TAMM41, TAOK3, TAS2R38, TASOR2, TATDN3, TBC1D1, TBC1D13, TBC1D14, TBC1D19, TBC1D21, TBC1D4, TBC1D5, TBC1D9B, TBCE, TBL1XR1,
TBPL2, TBX1, TBX10, TBX21, TBX3, TBX6, TCAM1P, TCEA2, TCEAL1, TCERG1L, TCF7L1, TCF7L2, TCHP, TCTN3, TDRD7, TEDC1, TEF, TELO2, TENT5A, TESMIN, TET1, TEX19, TEX55, TFE3, TFEB,
TFPI2, TGFB1, TGFB3, TGFBR2, TGM2, THAP10, THBS1, THBS3, THOC2, THOC5, THRA, THSD1P1, TIGD4, TIMCC, TIMM29, TIMM44, TIMP2, TINF2, TIPARP, TIPARP-AS1, TIPE2, TIPRL, TK1, TLCD1, TLCD3B,
TLCD4-RWDD3, TLE3, TLE4, TLL2, TLR1, TLR10, TLR3, TLR6, TM2D3, TM4SF18, TM7SF2, TM7SF3, TMBIM6, TMC5, TMC7, TMCO6, TMED1, TMEM106C, TMEM114, TMEM127, TMEM134, TMEM14C, TMEM158, TMEM161A, TMEM170A,
TMEM179B, TMEM18, TMEM184A, TMEM201, TMEM205, TMEM216, TMEM230, TMEM238, TMEM243, TMEM266, TMEM272, TMEM31, TMEM35A, TMEM35B, TMEM41A, TMEM42, TMEM44, TMEM51, TMEM51-AS1, TMEM65, TMEM82, TMEM92, TMEM95, TMOD4, TMPO,
TMSB15A, TMSB4X, TMT1B, TMTC2, TMX4, TNFAIP8L2-SCNM1, TNFRSF10A, TNFRSF11A, TNFRSF14, TNFRSF19, TNFRSF1A, TNFRSF21, TNNI2, TNNT3, TNPO1, TNR, TNS1, TOMM20L, TOMM22, TOMM40L, TOMM6, TOMM7, TONSL, TOR2A, TP53,
TP53BP1, TP53I11, TPD52L1, TPD52L2, TPGS1, TPGS2, TPH2, TPM4, TPPP3, TPST1, TPTE2P1, TPTE2P6, TRABD2A, TRAF3IP2-AS1, TRAK2, TRAM1, TRAM1L1, TRAM2, TRAPPC12, TRAPPC2L, TRAPPC3, TRAPPC5, TREX1, TRIB1, TRIL,
TRIM13, TRIM14, TRIM24, TRIM44, TRIM45, TRIM52, TRIM62, TRIOBP, TRIP10, TRIP4, TRMO, TRMT10C, TRMT5, TRPC4, TRPC4AP, TRPC7, TRPS1, TSC22D2, TSEN2, TSEN54, TSFM, TSHR, TSHZ1, TSHZ2, TSLIG3C,
TSNAXIP1, TSPAN16, TSPAN17, TSPAN6, TSPYL5, TSR2, TTC13, TTC19, TTC21B, TTC31, TTC33, TTC5, TTC7B, TTLL1, TTLL4, TTYH2, TUBA1A, TUBB2A, TUFM, TWIST1, TWSG1, TYRO3, TYSND1, TYW3, U2AF1,
UBASH3B, UBE2E3, UBE2F, UBE2F-SCLY, UBE2G1, UBE2G2, UBE2H, UBE2L6, UBE2Q1, UBE3A, UBE3D, UBE4B, UBFD1, UBL7, UBOX5, UBR1, UBR2, UCHL3, UEVLD, UGDH, UGT1A5, UHRF2, ULK2, ULK3, UMODL1-AS1,
UNC5A, UNC5B, UNC79, UPF3A, UPK2, UQCC2, UQCC6, UQCR11, UQCRC1, USB1, USF2, USH1G, USO1, USP15, USP2, USP25, USP32, USP4, USPL1, UTP25, UTP6, VASP, VCAN, VCF2, VCPKMT,
VDR, VEGFA, VEGFD, VESTAR, VEZT, VGLL4, VIM, VIP, VIPAS39, VIT, VKORC1, VMO1, VPS13C, VPS18, VPS25, VPS33A, VPS35L, VPS36, VPS37D, VPS4A, VSIR, VSTM2L, VSX1, VTA1, VWC2L,
WASF1, WDFY1, WDFY2, WDFY3-AS2, WDR11, WDR18, WDR38, WDR41, WDR82, WFDC10A, WLS, WNK1, WNT11, WNT2B, WNT5A, WNT7A, WNT9A, WRAP73, WSCD2, XDH, XKR6, XKR9, XRCC5, XTBD1, XXYLT1,
XYLB, XYLT1, YARS2, YDJC, YIPF2, YKT6, YOD1, YTHDC2, YTHDF1, YWHAE, YWHAH, YWHAH-AS1, ZBBX, ZBED11, ZBTB18, ZBTB33, ZC3H10, ZC3H14, ZC3H7A, ZC3H7B, ZC4H2, ZCCHC14, ZCCHC18, ZCCHC4, ZDHHC1,
ZDHHC8BP, ZER1, ZFAND6, ZFTA, ZFYVE9, ZGPAT, ZHX2, ZKSCAN4, ZKSCAN8, ZMIZ1, ZMYM6, ZNF114, ZNF140, ZNF148, ZNF160, ZNF185, ZNF195, ZNF20, ZNF211, ZNF212, ZNF217, ZNF219, ZNF223, ZNF227, ZNF234,
ZNF25, ZNF268, ZNF274, ZNF280C, ZNF282, ZNF3, ZNF319, ZNF337, ZNF34, ZNF341, ZNF35, ZNF354A, ZNF354B, ZNF385D, ZNF395, ZNF398, ZNF417, ZNF425, ZNF436, ZNF436-AS1, ZNF461, ZNF462, ZNF491, ZNF501, ZNF502,
ZNF503, ZNF503-AS2, ZNF525, ZNF540, ZNF554, ZNF579, ZNF582, ZNF593, ZNF594, ZNF607, ZNF611, ZNF616, ZNF629, ZNF638, ZNF639, ZNF670, ZNF670-ZNF695, ZNF674, ZNF684, ZNF696, ZNF697, ZNF700, ZNF702P, ZNF706, ZNF737,
ZNF746, ZNF747, ZNF75D, ZNF763, ZNF765, ZNF767P, ZNF778, ZNF781, ZNF783, ZNF785, ZNF786, ZNF788P, ZNF804A, ZNF816, ZNF816-ZNF321P, ZNF83, ZNF843, ZNHIT2, ZNHIT6, ZNRF1, ZPBP, ZSCAN16, ZSCAN21, ZSCAN25, ZSCAN26,
ZSCAN9, ZSWIM7, ZXDC
